PRDM14 (PR/SET domain 14)
Homo sapiens, ChEA3 tissue library, innate immunity

Content: genes co-expressed with the factor in samples of this tissue

Co-expressed genes (300):
RP11-231P20.2, CYP1A2, KCNG4, DSG3, ACKR2, TMEM17, GSTT4, ZNF233, ZIK1P1, WFDC1, CLEC4M, RP11-583F2.1, MYH7B, LCTL, LMOD3, TRPM6, SRARP, KIF6, CASP16P, DENND2C, CFAP92, SLC26A4, SCRG1, FBXL18, NOS1,
MARVELD2, ZNF843, RP11-451G4.2, AL138479.3, AC083899.1, FAM221A, AC008132.13, CTD-2554C21.2, SCLY, RP11-809N15.3, ZNF321P, PDE11A, EFCAB11, MOGAT3, SEC14L6, ZNF835, TSPAN10, H2BC26, AC010287.1, TMEM105, RP11-307A17.2, AGBL4, CYP2B7P, LRRC37A9P, HSD17B2,
BPHL, TAC4, SAG, RP1-274L7.4, MANSC1, TCF23, RP11-111M22.2, GALR1, PDE4C, UNC13C, PTPN3, MYO15A, CRPPA, WDR31, METTL8, ZNF829, PRSS27, AOPEP, CA5A, GTF2IP7, GLIPR1L2, RP5-994D16.11, FLT3LG, OPRD1, CYP4F8,
RP11-515E23.1, KCNJ6, TMEM78, MYO3B, MLANA, AC073065.3, DNAH2, PLPP2, FAM153B, AACS, SPINK9, LIPC, CATSPERG, ZNF774, RAD54L2, PCDHB1, WTIP, SLC1A6, KCNH5, ZNF527, GRM6, MDS2, NANOGNB, ONECUT3, SLC52A1,
ADGRD2, KLK2, MPLKIP, TMPRSS12, CRX, TYRO3, GGT6, AC008914.1, GCNT3, OPRM1, RP11-58E21.1, PIGHP1, GEMIN6, WDR93, PNLIPRP1, DEPDC4, NXNL2, RPS6KA5, RP11-762H8.2, GOLGA6L22, ADGRF1, ZBTB8B, MCF2L2, PCDHGA8, RP11-428G5.7,
PGM5P2, STK31, RP11-124L9.2, METTL21A, CNKSR3, AL023875.1, C10orf67, STRC, C2orf81, LRRC2, CTC-543D15.1, PLA2R1, PROM2, TTC22, TMPRSS4, AP003068.18, P2RX5-TAX1BP3, ADRA1A, MTND2P12, ZNF383, MYCBPAP, NEK5, GSTO2, ZNF442, PIPSL,
ATP5F1AP10, RP11-578F21.4, AC017081.1, AC017081.3, TRIM58, NANOG, ZNF850, CYP3A5, KLRD1, EVPL, RP11-153I24.5, CMB9-22P13.1, NPFFR1, HNRNPA1P54, TRIM72, SLC60A1, IRAK1BP1, TTPA, CFAP221, MRPS23, SIGLEC8, ZNF891, TMC7, BTBD9, NAP1L6P,
ZNF426, HOXB13, ZNF665, RP1L1, ZNF169, TPH2, TOGARAM2, PGBD4, ACSBG1, GNB5, CCDC169, MMS22L, MYLK3, EFCAB5, SLC15A1, MYOM3, ZNF490, SELENOV, SLC35G5, PKD1L2, CLDN4, PPIAL4G, PRDM5, CFAP74, CRIPTO3,
GPLD1, HLA-V, RP1-43O17.2, AGMO, OLAH, AC156455.2, CA5B, RP11-93O17.2, IYD, SGSM1, STAP2, MAB21L3, ZNF26, CFAP97D1, RP11-455G16.1, MARVELD3, EFCAB3, PLIN5, CHST6, ZNF70, C4orf36, CTD-2521M24.4, MC2R, RP11-586D19.1, CIBAR1P2,
RP11-169L17.3, TMEM116, SLC22A2, RP11-805L22.2, HINFP, CCN6, TFAP4, PPP5D1P, SLC19A4P, GSDMB, LCN15, ALG14, NMD3, NCMAP, AMD1P4, SPP2, RP11-507M3.1, TMEM220, EMCN, SLC35A3, A2ML1, CHST12, AC078974.2, LIPH, REXO1L1P,
SLC13A5, CCNB3P1, FAM107A, C4BPB, FGF13, CCL28, MTCO3P4, ZNF280B, CDH19, LRRC74B, TMPRSS11B, TRIM73, ZNF483, RP5-1198O20.5, FAM228B, POTEC, ERCC4, ZNF556, ZNF619, ZNF716, RP11-229P13.2, YAF2, CTRC, FANCD2, ANKRD45,
GDPGP1, TRIM59, ELAPOR1, SPIRE2, PDE10A, ZNF674, RP11-154D6.2, SLC24A2, EPHX4, HERC4, IGSF9, MROH7, KCNE4, PCDH11X, ORC2, HERC2P8, CNR2, AP4S1, ZNF546, CA6, SCN2B, RP11-439M15.1, AC074019.2, ZNF585B, GYG2P1
